# Nanophthalmos 1

Organism: Rattus norvegicus
Source: Rat Genome Database disease ontology annotations
Evidence codes: ISO sequence orthology

Genes annotated directly (1):
- Myrf (myelin regulatory factor): ISO from CTD; ISO from ClinVar; ISO from OMIM

Identifier: DOID:9000486
Synonyms: Nanophthalmia 1; Nanophthalmos with High Hyperopia and Angle-Closure Glaucoma; NNO1
Parent terms: is a nanophthalmos; is a angle-closure glaucoma; is a High Hyperopia
